HP_DECREASED_ANTIGEN_SPECIFIC_T_CELL_PROLIFERATION
Homo sapiens, MSigDB 2026.2.Hs, Human Phenotype Ontology

Decreased antigen-specific T cell proliferation. Impaired proliferation and expansion of a T cell population following activation by an antigenic stimulus. []

Exact source: HP:0031402

Members (11):
- RNF31 (ring finger protein 31)
- LCP2 (lymphocyte cytosolic protein 2)
- CARD11 (caspase recruitment domain family member 11)
- CTPS1 (CTP synthase 1)
- RAG2 (recombination activating 2)
- RFXANK (regulatory factor X associated ankyrin containing protein)
- PGM3 (phosphoglucomutase 3)
- NSMCE3 (NSE3 component of SMC5/6 complex)
- DOCK2 (dedicator of cytokinesis 2)
- RAG1 (recombination activating 1)
- MAN2B2 (mannosidase alpha class 2B member 2)
